Relations of Homo sapiens BSN in curated interaction databases, through Pathway Commons

BSN interacts with ARRB2 (IntAct/BioGRID) [PMID 17620599]; ATG5 (BioGRID) [PMID 28231469]; BMI1 (IntAct) [PMID 34316702]; CNTROB (IntAct/BioGRID) [PMID 26638075]; DYNLL2 (BioGRID) [PMID 33961781]; EP300 (BioGRID) [PMID 33742100]; ERC2 (BioGRID) [PMID 14734538]; KATNIP (IntAct) [PMID 26714646]; NR3C1 (BioGRID) [PMID 31182584]; PRNP (IntAct/BioGRID) [PMID 29791485]; RAB3A (BioGRID) [PMID 14734538]; RIMS1 (BioGRID) [PMID 14734538]; SCAI (BioGRID) [PMID 28700933]; STAU1 (BioGRID) [PMID 30948266]; UNC13A (BioGRID) [PMID 14734538]; USP7 (IntAct/BioGRID) [PMID 35044719]; VIRMA (BioGRID) [PMID 29507755]; WASF3 (HPRD) [PMID 14734538].